PD226437
Homo sapiens, Probes & Drugs

Targets (7):
- KMT2A (lysine methyltransferase 2A): biochemical pActivity 4.55
- LMNA (lamin A/C): biochemical pActivity 5.6
- MAPT (microtubule associated protein tau): biochemical pActivity 4.85
- MEN1 (menin 1): biochemical pActivity 4.55
- PTBP1 (polypyrimidine tract binding protein 1): biochemical pActivity 5.3
- RORC (RAR related orphan receptor C): biochemical pActivity 4.45
- SMN1 (survival of motor neuron 1, telomeric): biochemical pActivity 5.9
